Organism: Mus musculus
Source: miEAA, miRWalk GO mature

microRNAs (8):
- mmu-miR-26a-5p
- mmu-miR-340-5p
- mmu-let-7b-5p
- mmu-miR-223-3p
- mmu-miR-425-5p
- mmu-miR-30e-5p
- mmu-miR-19b-3p
- mmu-miR-181a-5p

microRNA set: GO0007256 activation of jnkk activity
